# positive regulation of G2/M transition of mitotic cell cycle involved in cellular response to nitrogen starvation

Organism: Candidozyma auris
Source: Gene Ontology annotations
Aspect: biological process
Evidence codes: IEA electronic annotation

Any positive regulation of G2/M transition of mitotic cell cycle that is involved in cellular response to nitrogen starvation.

Genes annotated directly (1):
- B9J08_003281: acts upstream of or within, IEA

Identifier: GO:1905287
Synonyms: positive regulation of mitotic entry involved in cellular response to nitrogen starvation
Parent terms: is a positive regulation of G2/M transition of mitotic cell cycle; part of cellular response to nitrogen starvation
